Autodegradation of Cdh1 by Cdh1:APC/C
Homo sapiens, Harmonizome dataset Reactome Pathways 2024

Link: https://reactome.org/PathwayBrowser/#/R-HSA-174084
Set type: pathway
Association: protein-pathway associations from curated pathways
Measurement: association by literature curation

Genes (54):
ADRM1, ANAPC1, ANAPC10, ANAPC11, ANAPC15, ANAPC16, ANAPC2, ANAPC4, ANAPC5, ANAPC7, CDC16, CDC23, CDC26, CDC27, FZR1, PSMA1, PSMA2, PSMA3, PSMA4, PSMA5, PSMA6, PSMA7, PSMB1, PSMB2, PSMB3,
PSMB4, PSMB5, PSMB6, PSMB7, PSMC1, PSMC2, PSMC3, PSMC4, PSMC5, PSMC6, PSMD1, PSMD11, PSMD12, PSMD13, PSMD14, PSMD2, PSMD3, PSMD6, PSMD7, PSMD8, RPS27A, SEM1, UBA52, UBB, UBC,
UBE2C, UBE2D1, UBE2E1, UBE2S
